Organism: Homo sapiens
Source: Harmonizome dataset DISEASES Text-mining Gene-Disease Association Evidence Scores 2025
Set type: disease
Association: gene-disease associations from automated text-mining of biomedical literature
Measurement: association by text-mining

Genes (59):
STATH, MUC7, LPO, SMR3A, SLC26A6, SMR3B, LYZ, ACR, AQP5, TRPC3, HTN1, PRH2, SLC5A5, SSB, DEFA3, CASR, LYZL1, SIGLEC12, LTF, PRB1, AZGP1, SLC13A2, AMY1B, SERPINB1, AHSG,
AMY2A, AMY2B, CRP, MGP, HGD, CRTC1, TRIM21, NFIB, CST1, SLC26A11, AICDA, CRTC3, IL13, RNASE3, SLC26A1, TGFB1, KRT1, SLC26A7, FURIN, ANO1, AZU1, CST4, LOC102723407, S100A12, CTSG,
SLAMF7, CD4, SLC4A4, AQP12A, TF, PRTN3, MUC5B, KRT4, STOM

Set: Sialolithiasis
